Organism: Macaca mulatta
Source: Gene Ontology annotations
Aspect: biological process
Evidence codes: IBA biological aspect of ancestor; IEA electronic annotation; ISS sequence or structural similarity

Genes annotated directly (3):
- DEFB1 (defensin beta 1): involved in, IEA; ISS
- IQCF1 (IQ motif containing F1): involved in, IBA; IEA
- CCR6 (C-C motif chemokine receptor 6): involved in, IEA

GO term: positive regulation of flagellated sperm motility involved in capacitation
The process in which the controlled movement of a flagellated sperm cell is initiated as part of the process required for flagellated sperm to reach fertilization competence.
Identifier: GO:0060474
Parent terms: is a reproductive process; is a positive regulation of flagellated sperm motility; part of sperm capacitation
